Organism: Homo sapiens
Source: miEAA, NPInter mature

microRNAs (18):
- hsa-miR-3140-3p
- hsa-miR-579-3p
- hsa-miR-570-3p
- hsa-miR-195-3p
- hsa-miR-130b-3p
- hsa-miR-15b-3p
- hsa-miR-15a-3p
- hsa-miR-581
- hsa-miR-16-1-3p
- hsa-miR-2052
- hsa-miR-545-3p
- hsa-miR-424-3p
- hsa-miR-497-3p
- hsa-miR-548p
- hsa-miR-4307
- hsa-miR-3120-3p
- hsa-miR-548d-3p
- hsa-miR-548x-3p

microRNA set: FGF8
